ZBTB37
Homo sapiens, miEAA, NPInter mature

microRNAs (17):
hsa-miR-103a-2-5p, hsa-miR-106a-3p, hsa-miR-106b-3p, hsa-miR-107, hsa-miR-15a-3p, hsa-miR-15b-3p, hsa-miR-16-1-3p, hsa-miR-17-3p, hsa-miR-195-3p, hsa-miR-20a-3p, hsa-miR-20b-3p, hsa-miR-424-3p, hsa-miR-497-3p, hsa-miR-519d-3p, hsa-miR-526b-3p, hsa-miR-6838-5p, hsa-miR-93-3p
